fucose-1-phosphate guanylyltransferase activity
Bos taurus, Gene Ontology annotations

Catalysis of the reaction: beta-L-fucose 1-phosphate + GTP + H+ = diphosphate + GDP-beta-L-fucose.

Identifier: GO:0047341
Synonyms: GTP:fucose-1-phosphate guanylyltransferase activity
Parent terms: is a guanylyltransferase activity
Aspect: molecular function
Evidence codes: IBA biological aspect of ancestor; IEA electronic annotation

Genes annotated directly (1):
- FPGT (fucose-1-phosphate guanylyltransferase): enables, IBA; IEA
